RBBP5 (RB binding protein 5, histone lysine methyltransferase complex subunit) (part 5 of 7)
Homo sapiens, GTRD 20.06

Method: at least one ChIP-seq meta-cluster of the factor in the promoter, -1000 to +100 bp from the transcription start site

Bound genes, continued:
OR2B6, ENSG00000233487, ENSG00000269110, ZBTB39, ZNF529, LOC124907890, AC091271.1, RASAL3, ENSG00000250039, CDH6, LINC01993, ENSG00000225398, GLS, AC007950.2, PPM1A, PRMT1, C1QBP, TNS2, ENSG00000279713, PLEKHA8P1, AC034206.1, PSD3, PAOX, AC009505.1, GLRA3,
ENSG00000283208, DBI, USB1, ZNF100, ENSG00000233108, ABHD14B, H2AZ2, PDK4, ECI2-DT, ENSG00000281039, ANXA2R, UQCR11, ENSG00000251504, RFK, ENSG00000282996, CCDC63, TSEN34, ZNF525, LINC02893, AC245014.1, ARMC5, AL356652.1, ENSG00000270200, ENSG00000246263, KCTD15,
XPC, SDAD1P1, NT5C, ENSG00000256407, MED23, CREB3, POLN, TTLL5, HPSE, ENSG00000256646, AC104985.2, SKIC2, PRR11, CRIPT, HNRNPH1, BRI3BP, C6orf47, SDF2, MECOM, SNX3, TMEM62, MAGOHB, PSMD11, ACVRL1, ZNF92,
AKAP8, PLEKHA3, THBS3, SIPA1, PTPMT1, PC, PCDHB5, FICD, NCAPD3, SLC50A1, AL109811.4, RPS4X, LINC02772, MESP1, ENSG00000271180, CFAP43, TRIM21, AL592166.1, GTPBP8, SLCO5A1-AS1, MPPED2, KCNQ1DN, SMC3, PCCA, RPL23AP82,
NPFFR1, TEX30, GDAP1L1, GKAP1, PI4KB, HNRNPH1P1, SNCA-AS1, NDRG1, ENSG00000280233, OTUD3, LRRN4, IGLV6-57, PKP3, CEBPB, HIST2H2AA4, ENSG00000279799, KDELR2, ENSG00000235945, LARP4B, LOC124900352, MCM7, ENSG00000230703, MRPL52, PAIP2B, MAP7,
MIR210HG, ENSG00000257488, FOXI2, CZIB, WWC2-AS2, AMMECR1L, ENSG00000259130, JOSD1, RPL13, COLGALT1, PPT1, DNAJC25-GNG10, CEP152, RN7SL832P, SMARCA1, COPS5, TMED4, SMIM1, NODAL, HILPDA, ENSG00000230124, TSSK3, KRABD3, TMEM41A, DTX4,
CES4A, ENSG00000226243, RABGAP1L, SPC24, BRIP1, TENM4, SLC5A7, ENSG00000260475, CYP39A1, NUCLEOLIN, NEMF, ANXA2R-AS1, PTENP1, PRDM11, TEX38, AL365436.2, FHIP1B, NFRKB, ENSG00000279892, AC109462.2, AC005586.2, ANKHD1-EIF4EBP3, FHAD1, AC093849.1, SH2D2A,
ACSL4, KANSL1, UBL4A, FKBP14, GNPDA1, ETFBKMT, PIK3R5-DT, LOC105376892, SLITRK3, ZNF470, RCBTB2, AP001363.2, MIR8059, HAUS3, DENND4A, CXXC5, TRAPPC6B, RAB7A, SIRT3, RMRP, S100A11, JAG1, TYK2, GHDC, BRINP3,
NAV2-AS3, ABHD3, LRP5, TRIM41, ENSG00000267737, COG2, DPH5, EOLA1-DT, NOD1, TRIAP1, AP000936.1, CYP3A5, MAP2K7, ENSG00000267191, SERPING1, BTG2-DT, NT5M, RNU6-263P, FLAD1, PPP1CB, MOB3C, AL391422.2, ENSG00000231147, TSGA10IP, C8orf76,
TRPC4AP, ENSG00000264545, TRIM32, CBX5, WDR7, ANKRD7, AC022364.1, MICU1, LOC100130612, KDM4C, IER2, GRAMD1C, TM2D2, MAPRE2, EIF3M, ZFAS1, PTH1R, ENSG00000112541, SEPTIN8, AL589843.1, DCTD, GLRX3, CKAP5, DUS3L, SNRPF-DT,
ENSG00000272710, SNAP91, RSPH1-DT, WASHC4, PLA2G12A, DNASE1L1, VPS72, BTG4, RNU6-1219P, ENSG00000226553, ZIC3, UGGT2, AMFR, AP005137.2, SKOR1-AS1, TRIM36, TIMCC, ATOX1, RNPS1, ENSG00000213904, ENSG00000256742, KANSL3, AMZ2P1, ENSG00000267001, MTERF2,
PRPF31, ENSG00000255136, SNHG17, LINC00662, MIR670, AC010333.3, ENSG00000278952, ENSG00000260173, PM20D2, PDP2, ENSG00000259635, MTHFD1L, TIGD2, OASL2P, LOC101927572, ZNF554, SPAG5, PTGES3, ZMAT4, RWDD3-DT, PRKAR1A, ZNF165, MIER1, AC134682.1, WDR35-DT,
GARRE1, ABRAXAS2, CDC5L, EZH1, EHHADH, VAMP8, LRRC4C, MYRF-AS1, TP73, CDK5, MIR5700, LRRC23, GABARAPL1, LARGE1-AS1, ENSG00000223799, FLRT2, SHFL, GAS7, FREM3, ENSG00000280046, MIR17HG, SH3BGRL3, BAG4, ZBTB37, AC083843.2,
EFEMP2, EEF1A1P45, ZNF623, MXI1, TUT4, ZBTB44, SLX9, SLC25A38, KDM6A, ANK2, CHST9, RNF214, ZNF704, HPSE2, HDGFL2, RPL7AP70, APOC1, TMEM158, LINC01625, SPN, VAX2, CHPT1, NAA25, ENSG00000254233, LRRC41,
ROCK2, EIF3G, NCAM2, ZNF583, LOC124904613, PALM2AKAP2, ZNRF3-AS1, UNC13B, COL8A1, UNC50, ENSG00000282870, ENSG00000200084, MAPK15, RN7SL160P, AL445248.1, ENSG00000261553, TMEM9B, PHOSPHO1, LOC100131496, ENSG00000214077, TSPYL4, USP19, SNN, ATP5F1C, DLK1,
CDKN1A, ADGRL2, MRPL19, FBXO8, FBXL13, SLC7A11, EPHA4, UBP1, ENSG00000226900, TENT4A, ENSG00000228928, SLC37A2, FAM66C, PARP4, MICAL2, ENSG00000224128, ANKRD12, KRTAP5-6, ENSG00000267706, AL137009.1, C1orf35, SLC29A3, LBH, ARHGAP10, ENSG00000279446,
ENSG00000257433, WRNIP1, ENSG00000151067, MAML3, CSTF2T, CDC14B, COX8A, RPL13AP27, UHRF1, DEFB133, SLC30A3, NPM1P39, ENSG00000247735, ATF6, SPR, DBF4, ACVR1B, ENSG00000282206, RNVU1-27, PLEKHB1, RTBDN-AS1, RAB30-DT, RNU6-2, ITGAE, MADD,
ABCC8, ENTREP3, MED29, AL121890.4, TMLHE, LINC02018, POLR2F, STAT4-AS1, NGRN, PKNOX2-AS1, ZNF433-AS1, CYP1B1, PGM3, AP2B1, SLC2A8, AC073263.2, ZMYND11, GALNT14, SRP72P2, CSTPP1, NOSIP, ENSG00000260450, LINC01278, LOC100129344, ZNF844,
CACHD1, C2orf42, ATOSA, ZNF74, ENSG00000269580, SNORD24, CD55, ENSG00000281348, ENSG00000239719, GRAMD4, NUP205, RRP7BP, NCOA4, FSD1, CKS1B, ALX4, GPCPD1, AC008555.3, USP13, LRRC10B, CDX1, GET4, GATB, CSAD, OVOS2P,
PDXDC2P-NPIPB14P, RNF25, NCOA3, NHSL3, ENSG00000266282, NRP2, TRMT1L, OAS3, ST3GAL1, ENSG00000253695, AC126773.6, L2HGDH, SYNGR1, ABTB3, LNPEP, SNORD3J, CD99P1, ING4, RNU2-17P, CASP4, AL136361.1, FOXO1B, CD4, HLA-B, PYGL,
SMARCA2, DUOX1, AMZ1, TOMM22, LINC01337, MIR1915, RBPMS-AS1, SOCS1, ENSG00000264066, HPS6, DIRC3, PELP1, CITED4, ATP13A3, MIR130AHG, ENSG00000255452, EXOSC6, SMC2, MARK4, GABRA1, FLJ12825, AFAP1L2, COQ3, TBX15, DPYSL4,
CDPF1, SIGLECL1, SVBP, B4GALNT2, ENSG00000253120, RILP, AP006621.4, OSBPL7, CAPZA2, ENSG00000271099, IL1RAP, FCRL4, GPX2, TMEM179, SHB, ANKRD34A, TENT5B, PPP1R2, STAG1-DT, AC005523.1, RUVBL2, ZFX-AS1, B3GALT6, AL359636.1, ENSG00000242816,
KLHDC9, WASF3, AL035425.2, ENSG00000271581, ZDHHC17, LOC100271832, EXOC3L2, ENSG00000232104, ATXN7L3, FLRT2-AS1, ENSG00000225850, ZNF271P, PLAUR, SRPK2, PPP2R5D, ENSG00000279126, TENT5C, TMCC3, PSMC4, WDR43, SMIM13, AC131934.1, ADAMTS9, PHYKPL, ZNF252P,
ENSG00000231711, CEP192P1, CDC73, HDAC4, DCAF6, POLD3, ZFTRAF1, RPRD1B, BX322557.1, PSMA8, LINC02106, SALL4, TMPOP2, PPP5D1P, ZNF573, RARRES1, MAST2, USH2A-AS2, DNAAF8, TBC1D22A, MRPL32, FOXH1, FNDC10, PKN1, RRP1B,
MT-ND5, ADCY7, CDH17, BTBD9, LAMTOR3, ANO1, SHC1, MIR4783, PNPLA3, AC068675.1, FKBP9, AC083880.1, YAE1-DT, ARHGAP25, DEGS1, WDR27, MIRLET7A1, LGALS12, YIPF3, ANKRD50, AL158152.2, PPFIA4, TCF20, EAF2, SNRPE,
ARHGAP33, AC004584.3, AC018730.1, ENSG00000276141, GFPT2, BX255925.1, MYMX, FAM199X, TAX1BP1-AS1, PDXDC2P, GLE1, SLC7A3, MSL1, ZSCAN5A, VTRNA2-1, DHX40, TMEM213, HAVCR2, PCSK7, LARS2, ENSG00000233766, TMEM200B, ZNF675, ENSG00000187172, DNM1,
ERVK3-1, AGAP2-AS1, U2SURP-AS1, AC231533.1, IPO9-AS1, NLGN3, LOC375196, ANGPTL2, CSMD1, MRPL55, POFUT4, RNA5SP18, PEF1, BLTP3A, BCKDK, FRG1JP, PCDHGA11, ENSG00000259843, EIF5A, SELENOOLP, AL592431.1, CNTROB, LDLRAD3, ZNF280D, SYNGR4,
KDELR3, USP6NL-AS1, RNF149, ENSG00000230084, LINC00473, EMC7, CMTM2, CCNH, IL18R1, ENSG00000273596, CGRRF1, AVPI1, MGAT2, PBRM1, EIF4E2, SNHG5, FAM174A-DT, ENSG00000261514, TEKT3, TOPORS, SZRD1, SENP2, TEX52, DUSP5, TRBV30,
BICD2, SNCB, ENSG00000259738, ZNF747-DT, SUCLA2, SUGT1P4-STRA6LP-CCDC180, STAC, CNOT10, ARMC6, TMEM131L, EPIST, ANKRD28, ECHDC3, RLN2, TCTN1, TENT4B, ENSG00000267416, AC108142.1, NTRK3, ZNF516-DT, SEPTIN3, TMX4, LINC03015, PIPOX, AHCY,
TIRAP, CETN3, KLHDC1, PPP1R3C, MTDH, RNF145, GALK1, CCDC57, POLR1G, B9D2, MORC2, TP53INP1, ENSG00000279725, PHAX, MIR4530, ENSG00000258568, FRMD3, NOXA1, LOC101928295, TNS2-AS1, MIR4522, SIGIRR, HGH1, ENSG00000230910, ENSG00000280270,
ARL2-SNX15, ENSG00000273299, HSPBP1, PAX9, RALGPS1, ENSG00000260000, HBD, PPM1G, CNTNAP5-DT, CANX, ATP13A4, CREG1, SH2B2, PRSS27, TOP2A, USP49, LOC124904039, VAMP5, NEXN, MIR4500HG, FXR2, TESPA1, SNHG4, AP000347.2, DACH2,
SGO2, ENSG00000238290, CLCN7, PCNT, ZNF616, TGFB2, PIGO, ZNF619, SPTBN4, RPL35A, ZCCHC12, NEUROD1, UBASH3B, IRF6, SRSF12, ENSG00000230216, ENSG00000246250, Vault-3, C11orf68, CLEC2L, ENSG00000243300, AGTR1, FAM120C, SPARCL1, AZGP1,
DERA, DNAAF11, HYCC1, EIF4E1B, RPS26, RPS20, INTS13, MYCL, HSF2BP, SNORD28, INTU, AL358933.1, MIR193B, FCHSD1, NEK9, PCGF3-AS1, FAM161A, MYCBP2, RPL31P24, TZMP1, PRR15, RNF13, GRK2, IP6K1, OR51A6P,
AP4M1, H1-10, HDAC5, ENSG00000255088, GMPR, KCTD20, LARGE1, TMEM59L, MRPS10, ENSG00000250538, LEF1-AS1, UBE2J1, ZNF687-AS1, SYPL1, TMEM116, ITGB1, STYX, PRR7, EEF2KMT, SDK2, KIAA0040, ZNF473, UBA1, DCUN1D2, BAK1,
BUD31, BARHL2, FGF14-AS2, CFAP68, DDIAS, MRPL15, RNU4-31P, AC021242.3, ENSG00000223475, SAP30-DT, LIN28B, PKP4, PAPOLG, MAP1A, GCLM, RNF213-AS1, DNAH6, SERPINI1, LINC01260, HILPDA-AS1, GABRA2, ENSG00000272502, THRAP3, ENSG00000283342, ENSG00000277757,
ZNF876P, SPIRE2, MRPS27, CENPX, UBE2E2, CDK2AP2, SLC60A2, MICA, H4C1, GRN, NKPD1, MYOM1, ENSG00000253633, CDC123, COA1, ENSG00000269859, AL049796.1, BRF1, S100A2, ENSG00000229988, CASTOR1, ENSG00000223714, NOL12, ZFP90, RWDD2B,
GADD45B, NRARP, KIF18A, ENSG00000260338, PFDN1, SPECC1L, CCDC183, ENSG00000261235, AC007834.1, ENSG00000250349, HIVEP1, RNVU1-21, PLBD1-AS1, ENSG00000273345, UBXN6, SLC66A1, ENSG00000271707, ASAH1, LYPD5, GSDMA, ANAPC11, GPATCH2L, AL162311.3, ITGA2, SHPRH,
MGLL, TRABD2B, ENSG00000266149, ENSG00000236008, ENSG00000255835, COX10, FER, CFAP77, MLLT6, RPL13P2, MEF2C, XPNPEP1, MUTYH, AC114877.1, UBA5, ENSG00000249307, TLCD1, RNU6-230P, KCNK5, NUDT19P5, PTCD1, METTL18, MYC, BICDL1, MXD1,
RELL1, ENSG00000274691, KRT23, SNRNP200, MTREX, EFNA3, SELENOW, SLC1A3, MAP1S, ZBTB22, CIMIP6, AL360182.2, UBE2R2, FNDC11, AL138966.2, UBAP2, AL354919.1, CARD19, AREL1, CCDC138, PLCH2, TLN2, MOSPD1, PHACTR1, SUB1,
SETD3, KIF2C, SLC25A23, ENSG00000204685, RAB3C, MIR1289-1, MAPK9-DT, TMEM219, LINC02722, CCDC92, RUNX1T1, PIGT, EEF1D, GUSB, IGLV3-32, APLNR, MMAB, DNAJA4-DT, FEM1B, PEX5L, RRAGD, MT2A, DDX11, MIR4754, RBM25,
RNU6-218P, ITPR3, SMOX, ENSG00000229931, GALNT2, GPC3, C15orf40, SLC25A48, DTNB, PSCA, SREBF2, SYT13, ZDHHC14, EIF4A1, AC023509.3, WDR45B, RMI2, RNVU1-2, DNAJC9-AS1, TMEM203, UBL7, PPP1R8, RNA5SP490, IMPDH1, ENSG00000241439,
SAPCD1, SNRPB, LOC101927993, ZNF14, TWIST2, PRKAA2, SND1, AIF1, LINC02022, ERCC6L, HEPH, LOC124905092, ANKRD17-DT, NOB1, OPN5, GSK3B, KEAP1, SLC12A2-DT, ENSG00000255552, PRPF40B, CPSF3, HACD2, TPCN2, SENP3, PRKACB,
PDE4D, DMAC2, TMEM114, CCZ1B, ENSG00000253653, ARL15, DDHD1, KMT2E, HSPB2, ENSG00000259475, QRSL1, ENSG00000103472, TTC24, SLC16A14, LBHD2, RNF182, ENSG00000253421, COL1A2, RTL8C, OCEL1, GMNN, SLC25A24, TTC21A, STK38, ENSG00000230530,
SLC10A3, ENSG00000281501, AHNAK, MFNG, SLC38A9, DLL1, PIK3AP1, ATG12, MSI2, PIGP, LOC105373418, EHD3, CLTB, ENSG00000265469, SNUPN, CLN8, SNORD26, ENSG00000229237, SCAPER, MARCHF3, SACK1F, KATNB1, ENSG00000228839, FAT1, GREM1-AS1,
TBC1D25, MT-TP, HOXB-AS1, VPS35, IFRD2, RB1, ENSG00000223635, TMEM54, MIR3665, TRAJ28, RNA5SP207, MIR3936HG, BMS1P4, TRIM6-TRIM34, AC010761.5, MTX3, OSGEP, DENND1A, CFAP263, MANSC4, TNFRSF1B, P3H3, ENSG00000249494, H2AC16, CYB5R2,
MIR4258, ENSG00000279673, CLVS2, RPL7P61, YRDC, MYNN, MAPK11, SELENON, AC013549.3, MAP7D2, ENSG00000279609, CPT1A, RASGEF1B, AC090826.2, ENSG00000202360, BCL2L11, NRCAM, AARS2, ANKRD54, ADCY4, TNKS, DDX25, PGF, ENSG00000250654, ZNF83,
ENSG00000253889, MLF1, CLCN3, SKIDA1, TRGV1, DYNC2LI1, LINC01973, IRF2, RHBG, AC023389.1, RN7SKP179, CDH3-AS1, U2SURP, PARN, BORCS7, NEDD9, MIR599, COG6, SYDE1, GOSR2, FOXN3, SERF2, SGTA, RETREG1, RB1-DT,
CAMKK2, TMEM198B, DMTN, HSPA6, LEMD2, MMEL1, MRPL10, TVP23B, FMNL2, FOXJ2, LOC100652758, MIR4638, GOLGA2, AC003102.1, TRMT11, CCPG1, LCP1, ELMO1, UTRN, MIOS, ZNF559, DUSP4, TARID, ZNF775-AS1, MANCR,
ZCCHC14, PABPC5-AS1, LRRC2, SLC27A1, HMGB3, AQP4, YAP1, CLPTM1, HS2ST1, DCK, NOP2, Z82214.1, AP001893.3, MAP3K9, PAFAH1B2, ENSG00000274259, AC135166.1, MIR128-2, TMEM176A, MIR6892, LINC01572, GATA4, KIF14, AGAP3, TRG-AS1,
ZNF320, CCNYL1, TLCD4, RCAN3, FOXK2, AL160313.1, ENSG00000259826, LINC01956, ENSG00000273004, BZW2, AKT2, SPPL2B, ARMCX2, ANKRD23, ZNF41, ZNF774, LAMP5-AS1, B4GALT5, MRFAP1L1, RTTN, SELENOS, NCEH1, C1orf216, FZD5, CREB3L1,
COLCA1, ENSG00000178081, GPS1, BHLHE22-AS1, TNFRSF21, AP3B1, HMCN2, ENSG00000231034, ETFB, KDSR-DT, CITED2, IQGAP2, RASGRP2, SLC12A7, FSBP, MCEE, PLOD2, INO80E, AC013403.2, AC114488.3, CREBBP, IFNAR1, ENSG00000235943, ENSG00000249249, C2orf69,
ENSG00000279437, GOLGA8A, RACK1, H2AC8, PES1P1, PFN2, CSNK1D, LOC124900433, LUC7L3, CARNMT1, SYNRG, TRBV23OR9-2, CYC1, PACSIN1, RBPJ, LOC124904890, MIR3166, CIART, HAGH, ENSG00000259353, TOMM6, FOXJ1, MIR6508, LRRN1, ARCN1,
AC106874.1, BOP1, NLGN2, SGSM2, AL138885.2, CUX2, PLAA, MT-TA, RHBDD3, ENSG00000254610, ENSG00000245958, VWA8-AS1, ARHGAP22, XPO5, NPTXR, ADAMTSL1, PTPN5, FZD6, AL359182.1, AKAP8L, ZNF626, ENSG00000249345, GRID2, LMO4, KAT2A,
TMEM11, IGFBP2, OR4A3P, RAD51C, ENSG00000215105, GJA3, RNF11, AC026471.4, ENSG00000261431, ENSG00000279363, ENSG00000279140, COL5A1, SYT10, ODAD3, MAP3K10, RAD21, RNU6-75P, FZR1, PZP, FIGNL1, DYNC1LI2, CHTOP, SNORA50C, LOC124901604, RAB18,
ZFP3, ZNF33A, ENSG00000251461, ALG12, GORASP2, LOC124900372, CCDC162P, MRPS7, ENSG00000265008, PIKFYVE, ENSG00000224493, GPR162, GOLGA7, UBE2L6, C17orf75, INO80D, C1orf159, CTSZ, TSR3, SCARB2, NHLRC4, BMP8B, AC005381.1, ENSG00000219784, ZNF322,
AP001178.1, CCDC178, PDCD6, ATP7B, RHBDL3, PMAIP1, KCTD17, HSPA12A, AC119427.1, MT-TY, ENSG00000268957, CMTM8, AP4B1, PRDX2, LIX1L, RAPGEF3, ARHGAP29, PIP5KL1, COL4A4, STOML2, ZNF274, C1orf167, LINC03140, PCGF3, DOP1A,
LMAN1, ZNF317, SPDL1, ZBED5-AS1, LIN52, TEKT2, TTC23L, IDNK, HSCB, BEX3, MINK1, ENSG00000247699, H4C8, LINC00269, PRR14, PRR18, CRYL1, BUD13-DT, ERBIN, ARG2, MT-TH, CDC37, ZNF571-AS1, COX18, LOC101929408,
DGKD, ANO4, PDLIM7, LRCH3, PPP1R12B, ENSG00000174680, CEP97, SOCS2, CISH, ENSG00000255144, B3GALT9, C2orf15, ZNF518B, ASPHD2, BCKDHA, ZFP14, MNS1, LDLRAP1, GUSBP5, ABHD18, LRRC56, VGF, ENSG00000225551, MECR, ENSG00000280277,
PSMC1P11, PLEKHA2, ZNF70, RAB23, PCYT1B, SVIP, RBFA, LAT2, GAREM1, IGLV9-49, TMPO-AS1, COQ10B, WRAP73, KCNT1, SLC7A7, LOC124905119, CEBPA, FLJ13224, LINC03009, KCNC4, SNORA24B, COX7B, ENSG00000273297, CDCA2, NADK,
CFAP92, KDM8, ENSG00000266950, SLC26A5, MEIS2, LINC02324, TP53RK, AC022966.1, LIN7A, CDC42EP1, HBEGF, C8orf48, CEMIP2, AL161756.1, COBLL1, C2orf68, TBK1, ENSG00000269032, LAMA3, WDR72, BCAN, PXN-AS1, SUDS3, LOC105375743, AL031848.2,
CNPY2, LINC00904, RDH10, ATG3, ENSG00000279048, NANOS3, AC104564.3, NDUFB2-AS1, RBM12, TTLL12, COX5A, UQCRH, CA5BP1, AP2A2, NRBP2, ABTB2, LOXL1, ENSG00000267446, TPRA1, FBL, PBDC1, ENSG00000266575, LFNG, FBXL5, SPRY3,
SLC39A1, PINLYP, PSMB4, SLC35F3, EGFLAM, MT-TL1, ENSG00000231188, CD27-AS1, TMEM120A, RN7SL521P, NCLN, EIF5, ZHX1, GDF15, LOC101927702, PLD3, PRODH2, YEATS4, EVA1B, XRN1, POPDC1, WDR83OS, ENSG00000230695, CDC42BPG, UBTD1,
TOM1, LOC105369167, SHF, ADAM30, CES3, FAM168A, STRN3, PLEK2, HYLS1, SLC30A1, LEMD1-DT, REC8, PCP4L1, AMD1, NIPA2, SMYD3, ARHGAP19-SLIT1, RNU6-92P, TNK2, RIDA, AL137802.1, ENSG00000259164, MLPH, ENSG00000247317, HEATR5B,
PPWD1, B3GALT4, AC093916.1, LYNX1, FBN1-DT, HHAT, ZFYVE19, MIR5087, ECHDC2, ARHGAP23, UBR5, SMIM30, ARHGEF7, CCDC13, PSMG4, NUDT16, TRPM6, ACP7, ACSBG2, PDPK1, DCXR-DT, ALLC, MIR4767, IFT70A, SPECC1L-ADORA2A,
CALM1, PAIP1, MRPS30, KIF26B, GPATCH4, AP001267.1, FERRY3, ENSG00000274775, CLDN12, CNPY4, AL357033.3, KCNIP4, ENSG00000216378, RRP9, PHOX2A, AC007405.2, DDOST, KLKP1, SRSF10, MRPL48, ENSG00000283403, LGALS7B, THUMPD3, ANXA5, GTSE1-DT,
RGS16, ABCF3, ADAM23, INTS9, AC022509.4, ENSG00000267986, AKR1A1, CRACR2B, C2CD3, LANCL1, AC128709.3, RPL10, ZNF333, C1D, ROPN1L, MYADM, LMTK3, CAV2, NRXN1, MPDU1, INPP5F, DCUN1D3, CCDC110, TCEANC2, ALDH5A1,
PGAM1P5, LINC02798, EVL, KIFBP, ZBTB14, GLRX2, SV2B, ENSG00000253144, TRGV8, SLC25A45, GCDH, ARHGEF10L, VPS13D, ZNF543, GLTP, SEPTIN7P9, AHI1-DT, SLC35H1, RPL5P24, RNA5SP21, KCNQ1, PLA2G15, RPS11, DDN-AS1, ENSG00000116957,
GGPS1, NXPH2, LINC00881, DRG2, EPC1-AS1, RHPN1-AS1, NEDD8-MDP1, TRIM59-IFT80, RNU5F-2P, ZNF189, RPL34-DT, GYPB, SGIP1, ENSG00000279908, C10orf143, RNF8, PARP15, AC020978.4, SYNJ2, ZC3H15, RN7SKP175, KPNA4, SYNE2, ZDHHC3, LETM2,
KLHDC3, THSD7B, CFLAR-AS1, POFUT3, GPR137C, PITPNM3, GNA12, GGN, AC025580.3, AL022396.1, CR1, NDP, PSMB5, MED28, DDX10, L3HYPDH, MAGEA12, CMPK2, SLC48A1, ZNF101, LPCAT3, ENSG00000267676, ENSG00000279877, ENSG00000260549, TAFA5,
IL6ST, TTC9, ENSG00000282988, WDR33, MAP4K4, MAP2K2, KRTCAP2, MLEC, AP1M2, CNNM2, KIAA1191, ENSG00000132832, CFAP298-TCP10L, PPIF, SF1, DMAC2L, MMACHC, ENSG00000277718, CORIN, TRMT10A, RAB36, RAPGEF1, LOC100129434, BTG2, HNRNPR,
SLC12A9, AC108002.1, RNH1, HDAC4-AS1, RAD51AP1, ENSG00000259132, HOXB3, RPS29P27, POP4, TRDMT1, SEPTIN11, AP003068.3, RN7SK, RNU4-2, SLC26A4, DNAJA2, PLA2G10P1, MMP26, ZNF436-AS1, ENSG00000250529, ATP6V0A2, KREMEN1, CALCR, PTGER2, TMCO4,
ENSG00000227540, PCOLCE2, ACP1, CFAP52, LOC403312, ENSG00000271949, PPP1R12A-AS1, MALAT1, IL10RA, ENSG00000227773, CWF19L2, ENSG00000262728, UPRT, TMEM150C, MORN5, RIMOC1, LOC101927708, TTC23, CNRIP1, TMX3, PODNL1, ENSG00000253981, PRMT7, ENSG00000278922, COLGALT2,
TRIM26, PPFIA1, MED1, ENSG00000237141, ZBED5, FKBP1A, ENSG00000144785, GPBP1L1, DRD5, KCTD5, LOC105372753, SYPL1P2, RNASE11, AC008543.5, MKRN2OS, GARNL3, TAF1C, ENSG00000283549, PIK3CA-DT, TAF11, AC013391.2, AL034374.1, PDE4D-AS1, ESCO1, TADA3,
LOC105375224, AAMDC, STMN3, WIPF3, BOK, STRA6, ACTA2-AS1, LOC124903931, ARHGEF9, ENSG00000280177, FAR2P2, DBN1, ZNF56P, ANKRD20A11P, FBXO28, FKBP8, MANF, TTC38, C3orf80, PHLPP1, LINC02851, ENSG00000272172, ENSG00000181222, BICD1-AS1, BMAL1,
ENSG00000257345, NSMF, KANSL1L, AC245452.5, CBLIF, BEAN1, TSC22D4, RPS27A, VDAC3, RNA5SP146, C6orf136, RGS4, BAALC, ENSG00000182057, LOC645967, RPS10, CCT3, MIR4664, RPL11, MMP16, VMA21, ENSG00000225216, WWTR1, DKKL1, PGBD2,
INTS4, HELLS, ENSG00000221031, CRISPLD2, LCOR, AL355994.3, NF1, ZNF664, ECT2L, ENSG00000225264, EXD1, ZNF789, GUCY1A2, POU3F1, AC011468.5, FGF12-AS2, ENSG00000260493, TIAM2, AC138811.1, MCCD1, TBC1D1, MPHOSPH10, ENSG00000272762, UBA52, CCNB1,
SPDYA, ENSG00000234418, CHRDL2, LMOD1, ZNF23, NOL7, MIR574, CDO1, PIGM, AP006623.1, NRBP1, BAMBI, SFMBT2, TMEM220-AS1, C2orf72, CCDC92B, NDUFA3P4, ADORA2A-AS1, KCNK6, ABHD11, ENSG00000268222, ZC3HAV1, GPR139, FAIM, ENSG00000266036,
TMEM256, RAB12, ENSG00000248727, DDX19A-DT, MMS22L, ENSG00000215380, RNF103-CHMP3, SHISA8, SEPHS1P6, TMEM74B, PPME1, AL645608.8, LRP3, AC004825.2, ARHGEF11, MIR4269, QTMAN-AS1, METTL5, DNAH8, RNU6-1231P, ENSG00000257954, SOX2-OT, ENSG00000279599, AIMP2, ENSG00000224854,
TOX4, NOC3L, ENSG00000251445, AGAP1, ENSG00000260641, ZDHHC18, NSG2, ENSG00000254929, CPSF7, TBCCD1, DNAH12, LINC02323, TTC3, AMIGO3, FPGS, CEP162, AL732292.2, ENSG00000272994, ZBTB9, TRBJ2-7, ENSG00000253330, IFT20, UBE3D, UVRAG, AL121906.1,
ENSG00000260233, DLX6, COX7A2, CKS2, RPP30, MYOCD, AL035420.3, ENSG00000275559, DYRK1A, TMED2, PCDHGB1, TTLL13, LINC02716, UBE2V1, LOC100506235, STXBP5-AS1, SWT1, USO1, ENSG00000249096, ERCC6, KIF3B, ZMIZ2, ORC4, NORAD, TOMM5,
ENSG00000282728, SPACA9, MAFK, RO60, MAFF, HSPE1-MOB4, LBHD1, EP400, RPS6KA1, ENSG00000269547, ENSG00000256500, LINC00656, LOC101928796, SOCS2-AS1, ALDH1A2, RAPGEFL1, TSPAN2, ENSG00000254450, RCAN2, LINC02882, INPP1, AC061961.1, TEAD1, GALNT5, SLC31A2,
PDE8A, COL6A4P1, ZNF674, AL049874.3, KIRREL3-AS3, CIBAR1-DT, SHARPIN, AC069185.1, DNAJA4, SERTAD2, ENSG00000283590, UBXN2B, TNKS2-DT, CMPK1, MYL6B-AS1, CIDEA, AP006621.1, NUDCD2, DOK2, TUB, AXIN2, SGSM1, AL356859.1, MEGF10, ZNF845,
ITPKC, NKX2-1, GABARAPL2, STAMBP, CGAS, AL121985.1, AURKB, IDH1-AS1, DAP3, THOC6, EIF4E3, BCHE, ENSG00000235790, MAFG-AS1, NSD2, LINC00680, RFKP3, ACER2, MYL4, PRPF38B, RFX7, BTN2A3P, ENSG00000255145, ENSG00000232202, SNRPA1-DT,
UBXN1, RBM14-RBM4, USP32, TNFSF12, THADA, NUP214, HIBCH, RHPN2, SLC35A1, MOCOS, CD8A, SLF1, LINC02734, TCAF1, AC010245.2, DNMBP, ARL2BP, AC091212.1, TMTC2, ENSG00000276958, E2F5, DCLK3, ESRRG, BCL3, PCDH1,
UBE2M, EBF4, RNU6-8, PTCHD1, AC008115.1, AC025265.3, APOA5, FHIP1A-DT, ENSG00000237786, AP1G1, SLC17A7, LRRC57, MMD, B4GALT3, FAM240C, DGKG, KREMEN2, ATF4, PROSER3, MIR3663, RRAS, MAN2B2, RPS6KA6, MT1M, NAXE,
SLC45A3, FBRS, ACSS3, PPCDC, SLC25A5, RAD21L1, SARNP, RGS6, HK2-DT, MDK, CD52, TH2LCRR, RIPK4, COASY, SNORA13, KIAA0930, PKD1P6, ENSG00000141858, CHGA, TTC4, HARS1, FGD4, MVB12A, CATIP-AS1, PPP2R2A,
ENSG00000256594, SFTPC, AC008875.1, AC009509.2, TMEM147, PPP1R35-AS1, DNAJB1, TMEM214, LTA, REEP6, ZNF776, RPH3AL, GNG10, ZNF362, DELE1, GAPDHP51, PMS1, CSRP1, ENSG00000260109, RER1, SPRYD4, ENSG00000234494, ENSG00000246889, NRXN1-DT, SUN1,
IPO11, PITPNA-AS1, MIR3912, RPL36A-HNRNPH2, RPL24P7, TMPRSS3, PRPF39-DT, H2AC21, PTBP2, TMEM106C, RIT1, ENSG00000283117, ENSG00000214189, BBS2, CSMD3, CMAHP, UNC119B, LRP4-AS1, PAX7, IRF9, ENPP1, ENSG00000269755, RN7SL525P, FARS2, MBD2,
NUDT16L1, CRYZL2P-SEC16B, C14orf119, MYL6B, PLSCR4, LEF1, SDSL, AC022098.2, HLA-L, RHOT1, MEX3A, PANK1, ZNF396, FAF1, DDX50, NANOG, ENSG00000226756, R3HCC1L, MT-RNR2, ENSG00000258529, LOC105375924, AC074212.1, SBF1, CFAP96, HSD11B1L,
LINC02281, ACER3, SNRNP35, OXNAD1, SESTD1, CHFR, UBE2D1, SNPH, PLCB3, ARHGEF40, HOXD8, PKN2-AS1, ACTMAP, PPP4C, C8orf34-AS1, DCTN1, AUTS2, RASL12, YIPF7, PROS1, MEAF6, THAP9, GYG2, MRPS9-AS1, RPS16,
RF02164, WDR81, RPS4Y1, ENSG00000251427, RAP2C-AS1, ZBTB24, RAP2C, PYY, WSB2, UQCC2, GID4, CACNG4, ATXN7L2, LINC01275, MBOAT2, EIF6, ABHD16A, DRC8, HSPA12A-AS1, AC113194.1, PIGW, TBC1D2, RGS7, DORIP1, HOXA4,
CA2, EZR-AS1, ENSG00000241556, ENSG00000233438, GCNT2, PDZD11, LOC283299, TVP23C-CDRT4, RPS17P7, OSBPL8, CBX4, RIF1, PTPRF, TRAPPC5, NDST1, RBM45, ATP5PB, CYB561A3, ENSG00000229694, SLC8A1, LSM6, H2AJ, SPTSSA, TRIM22, COX11,
OTULIN, SEH1L, ENSG00000256035, NES, USP27X-DT, SPATC1L, ANKRD26, SLC39A3, ENSG00000258592, EXTL3, ZBED4, PIGF, AL136309.4, AC079447.1, CDC42SE2, DYNLT2B, PAFAH2, MAP3K7, HLA-DQB1, AK4P5, AC003982.1, ENSG00000262560, SEC13, TP53INP2, ENSG00000272921,
SYK, HMGN4, ATXN7, ANKS1A, ZNF641, DPY19L2P3, ZNF75D, RN7SL473P, NFKB1, Z93241.1, SEC23IP, PTPN23-DT, ENSG00000220871, POPDC3, AC073321.1, SELENOK, AC010336.3, MMP14, SAMD3, CYGB, NUCB1, RGS9, MSL3P1, AC138512.1, ANKLE2,
AC007795.1, NDUFC2-KCTD14, AP001970.1, ENSG00000242244, CSNK1A1P1, MTCH1, ZSCAN21, RAPGEF6, HSBP1L1, GRHL1, QSOX1, LINC02579, LRRFIP1, KDM6B, SEC24C, CEBPZOS, RAB37, YBX3, ODF2, CDC50A, HOXC9, WTAP, ENSG00000239445, TBC1D15, RUFY1,
ENSG00000272663, ACAD11, PTCH2, MDM4, STIP1, TDRD3, FASTKD5, SRSF3, TUT1, AC011491.3, AC098934.4, WT1, SERAC1, HSD17B6, FAN1, DHRS3, IGLVI-68, ENSG00000140650, KLHL12, AC034154.1, RNU11, STON2, TMEM177, KLK6, SNAPC4,
IFT57, TSC22D1-AS1, ARF4, RIMS3, PDZD2, AC010761.6, SPATA4, CDC6, PRKG1-AS1, LPXN, CNTNAP5, ARHGAP31, FLT3LG, ZNF625, CPOX, GADD45A, MRPL44, BRF2, RMND1, CCL26, TRAPPC1, ZNF48, MIR5698, ENSG00000259235, ZNF175,
AP3M2, ZNF589, GPR22, CCDC38, LRP1B, AC084018.1, ENSG00000254779, ZCWPW2, S100A14, OAF, AC106870.1, KIFC1, SLC22A23, LMNTD2, AC007637.1, TSPAN15, IFI30, RNASEH2B, SERPIND1, FLJ33534, AHCYL1, PDCD10, NAXD, ST18, ENSG00000227141,
PLAAT3, IGLV2-33, FOLR1, PPCS, UBC, NUDT22, TSPAN31, ISY1-RAB43, KDM3B, SEMA4G, PTGDR, AC005614.1, BHMT, MFN1, KTN1-AS1, STAT2, MIR548XHG, HEATR6, ENSG00000272139, CCDC47, SPAG6, RSF1, LINC03008, AL513164.1, VTI1A,
GOLGA1, ENSG00000249050, MRPL36, ENSG00000219993, TEN1, CYLD, HIRIP3, ENSG00000256100, ZNF576, NPPB, WDPCP, TUBB3, AVPR1B-DT, CCDC59, ENSG00000253390, PVR, AC010336.6, ENSG00000233613, E2F6, ARAP2, CLDN19, RETREG2, IL4I1, ENSG00000267383, Z82185.1,
RNF10, AP001107.2, LYRM7, CLUL1, BLOC1S5, ZKSCAN1, ENSG00000236172, RGR, C10orf88B, ZNF37BP, ZBTB4, PASK, PCYT1A, PFDN4, RPS13, CD72, AL512306.3, PSEN1, AL161782.1, GALNT10, ENSG00000255507, PLEKHA4, RPL7P50, ENSG00000272459, ARNT,
TSHZ2, SECISBP2L, WNT2B, RAB28, ENSG00000236621, BHLHA15, TNNC2, H3P1, RBMS3, AC139493.2, LRP12, AK3, ENSG00000245552, ACOT2, DPPA2, ASAH2B, ARHGEF2, HTD2, C19orf48P, ADAM28, LAMB1, UBE2D4, ALKBH6, CUTA, LIG1,
GLIPR1L1, BTBD10, USP45, RNF32-DT, R3HDM2, AMOTL2, DMRT2, APAF1, TOMM20L, PFAS, OPN3, SMARCE1, PNCK, DRAM2, SEC23A-AS1, PRRT3-AS1, BCAP29, SPIDR, MEST, MUCL1, ENSG00000272086, CFAP141, MIR3153, CTNNA1, ENSG00000247373,
SLC27A6, GPKOW, GATA2, CPSF4L, RIPOR3-AS1, ENSG00000256681, WDR36, FAM111A, PCBP1-AS1, ZNF26, SPPL2A, CPA6, CPNE2, CACTIN-AS1, ABHD14A-ACY1, AC016257.1, NSMCE3, TRIT1, AGPS, CPAP, NKAPP1, HNRNPUL1, ENSG00000239569, IRF8, RNASET2,
AC095057.2, ENSG00000186184, NDUFB5, TRUB2, AC005013.1, CUL7, FAM221B, MZF1, STEAP4, EPHA6, TM9SF2, ZEB2, DMTF1, HRH2, HINFP, MIOX, TCF24, BSX, FIG4, ENSG00000279605, CTH, DPP7, CLIP2, UBASH3A, BACE1,
ABCA5, ENSG00000250600, JMJD1C-AS1, PAXIP1, HCG25, RFFL, KBTBD11-OT1, ZNF221, PTK6, YLPM1, MIS18A, RIMKLB, AGO1, NAGPA-AS1, GRM7, NPAT, ENSG00000245281, RANBP10, NKAIN1, TMEM169, CHST12, SLK, TEFM, ENSG00000197182, RORA-AS1,
SLCO5A1, ENSG00000217825, TTC29, PARP6, RNF227, NR1D1, BZW1, ENSG00000258665, DOCK10, ENSG00000214999, OXLD1, AL138831.2, ADGRB2, NOP14, DOLK, STAU2, NAA40, DLD, BMP2K, GPRIN1, GNG4, MRPL3, DDX1, CDC42SE1, IQSEC1,
NLK, ENSG00000267598, C5orf46, CORO6, ENSG00000228043, PCDHGC4, IRGQ, NEDD8, DENND10, NIPAL2, AEN, FAM47E-STBD1, ZNF441, NICN1, AC117394.2, ANKRD49, RN7SL571P, ENSG00000255730, RBBP6, BCL11B, C2CD4B, PDE4A, COL18A1, WDR3, LIME1,
NBPF9, C1orf174, CPEB2-DT, ERAS, HLTF, RAB5B, NRSN1, CFAP46, NUDT13, GSK3A, ATP13A1, ELP4, SUGT1-DT, ACTR1B, NIBAN1, SLC35F6, CHAC2, ENSG00000272523, BDP1, FAM177B, ENSG00000270673, AC097358.2, AC239868.3, RHNO1, SYCE1L,
KIF13A, DYRK2, JPT1, HLA-A, IGLJ7, USP39, LCMT1, NNMT, LOC101928053, ZNF136, RSPO4, PPA2, ENSG00000271727, AC022784.3, PSMD7, YIPF1, AL031665.2, TRAV18, MBTPS1, ATF6B, FOSL2, POLDIP3, PDGFA, GAA, LINC01699,
CSH2, SREBF1, PAX5, BCL2L13, ZNF688, GSTO2, AC010487.3, GLO1, SNRNP48, LPCAT1, HNRNPD, SEC61B, SUGCT, LOC124904434, ANKS6, RAN, LOC100288590, SNORA24, ATP5MF-PTCD1, AQP11, AL512380.2, BX539320.1, POLR1A, MBD3L1, VCAM1
